GO term: endoplasmic reticulum signal sequence receptor activity
Species: Mus musculus
Database: Gene Ontology annotations
Description: Binding to an endoplasmic reticulum signal peptide, a short stretch of amino acids found in a protein that acts as a signal to localize the protein to the endoplasmic reticulum.
Identifier: GO:0030942
Synonyms: ER signal peptide binding
Parent terms: is a signal sequence receptor activity
Aspect: molecular function
Evidence codes: IBA biological aspect of ancestor; IEA electronic annotation; ISO sequence orthology

Genes annotated directly (4):
- Srp14 (signal recognition particle 14): enables, IEA
- Srp54a (signal recognition particle 54A): enables, IBA; IEA; ISO
- Srp54c (signal recognition particle 54C): enables, IBA; IEA; ISO
- Srp68 (signal recognition particle 68): enables, IEA
